Neuron Projection (GO:0043005)
Homo sapiens, Enrichr library GO Cellular Component 2026

Set type: genes annotated to a Gene Ontology cellular component
Resource: http://www.geneontology.org/

Genes (563):
ABITRAM, ABL1, ACAD9, ACADM, ACTB, ACTBL2, ACTG1, ACTL8, ADAM22, ADCY2, ADCY8, ADCYAP1, ADGRB1, ADGRL1, ADGRL3, ADORA1, ADORA3, AKAP5, ALCAM, ALDH1A1, ALS2, AMIGO1, ANK1, ANK2, ANK3,
ANKRD27, ANKS1A, APOD, APOE, APP, ARHGAP44, ARHGEF15, ARHGEF7, ATCAY, ATF4, ATOH7, ATP13A2, ATP1A3, ATP1A4, ATP7A, ATXN10, AVIL, AZIN2, BAG2, BBS2, BBS7, BIN1, BNIP3, BOC, BRINP1,
BRINP2, BRINP3, BSG, BSN, C4A, C9orf72, CADM1, CALB1, CALB2, CALCR, CAMK2A, CAMK2B, CAMK2D, CAMK2G, CAPN2, CCK, CCR2, CCSAP, CD200, CD2AP, CDC42, CDH13, CDH2, CDK5, CDK5R1,
CDK5R2, CHAT, CHL1, CHRFAM7A, CHRM1, CHRM2, CHRM3, CHRM4, CHRM5, CHRNA1, CHRNA10, CHRNA2, CHRNA3, CHRNA4, CHRNA5, CHRNA6, CHRNA7, CHRNA9, CHRNB1, CHRNB2, CHRNB3, CHRNB4, CHRND, CHRNE, CHRNG,
CIB1, CLDN11, CLN3, CMKLR2, CNIH2, CNIH3, CNTF, CNTN1, CNTN2, CNTN3, CNTN4, CNTN5, CNTN6, CNTNAP2, COBL, COMT, CPEB1, CPEB2, CPEB3, CPEB4, CPNE6, CPT1C, CRHBP, CRHR1, CRHR2,
CRIPT, CTHRC1, CTNNA2, CX3CR1, CXADR, CYFIP1, CYFIP2, CYP46A1, DAB2IP, DBN1, DCTN1, DCX, DHX36, DIP2B, DLG1, DLG2, DLG3, DLG4, DNER, DNM2, DOCK7, DRD2, DRD4, DSCAM, DSCAML1,
DSP, DST, DTNBP1, DVL1, DYRK1A, ELAVL4, ELFN1, EMB, EPHA10, EPHA3, EPHA4, EPHA5, EPHA6, EPHA7, EPHA8, EPHB1, EPHB2, EPHB3, EPHB6, FAM107A, FARP1, FBXO7, FEZ1, FEZ2, FGF13,
FMR1, FRMD7, FXR1, FXR2, FYN, FZD4, GARS1, GCHFR, GHRL, GHSR, GIT1, GLRA1, GNA12, GPER1, GPHN, GPM6A, GPR149, GPR179, GRIA1, GRIA2, GRIA4, GRIK3, GRIN1, GRIN2B, GRIN3A,
GRIP1, GRM2, GRM3, GRM5, GRM7, GRP, GSK3A, GSK3B, HAP1, HCN1, HCN2, HCN3, HCN4, HDAC6, HMCN2, HOMER1, HOMER2, HOMER3, HRH1, HRH2, HRH3, HRH4, HSPG2, HTR1A, HTR1B,
HTR1D, HTR1E, HTR1F, HTR2A, HTR2B, HTR2C, HTR3A, HTR3B, HTR3C, HTR3D, HTR3E, HTR4, HTR5A, HTR6, HTR7, HTT, IFT20, IGF1R, IGHMBP2, IGSF9, IGSF9B, IL1RAPL1, INPP5A, INPP5B, INPP5J,
INPP5K, INSR, INSRR, IQGAP1, JUP, KCNA1, KCNA2, KCNA3, KCNA4, KCNB1, KCNB2, KCNC2, KCNC3, KCNE3, KCNK2, KCNN1, KCNN3, KCNN4, KIF13B, KIF17, KIF1A, KIF1B, KIF1C, KIF3B, KIRREL3,
KLHL1, KLHL14, KNDC1, KPNA1, L1CAM, LDLRAP1, LIMK1, LLGL1, LRP2, LRP4, LRRK2, LRRTM1, MAGEE1, MAGI2, MAP1A, MAP1B, MAP1S, MAP2, MAP4, MAP6, MAP7, MAP7D2, MAP9, MAPK8, MAPK8IP3,
MAPT, MARK1, MARK2, MARK3, MARK4, MAST1, MCHR1, MCRS1, MFAP3L, MICALL2, MLPH, MME, MPST, MTMR2, MUL1, MYO1D, MYO5A, MYOT, MYPN, NAPEPLD, NCAM1, NCAM2, NCDN, NEFH, NEFL,
NEFM, NEXN, NF1, NFASC, NLGN1, NLGN3, NLGN4X, NLGN4Y, NMB, NPBWR1, NPBWR2, NPFF, NPTN, NPY1R, NPY4R, NPY4R2, NPY5R, NR1D1, NRCAM, NRP1, NRP2, NRSN1, NRSN2, NSG1, NSG2,
NSMF, NTRK1, NTRK2, NTRK3, OCRL, OLFM1, OMP, OPA1, OPRD1, OPRK1, OPRL1, OPRM1, P2RY1, PACRG, PAK1, PALLD, PALM, PARK7, PCLO, PCSK1, PCSK2, PEX6, PGRMC1, PHAF1, PI4K2A,
PICK1, PINK1, PLK2, PLPPR1, PNLIPRP2, POTEE, POTEF, POTEI, POTEJ, PPP1R9A, PPP1R9B, PPP2R1A, PPT1, PRICKLE2, PRKAA1, PRKAA2, PRKCG, PRKN, PRLHR, PRNP, PRPH, PRSS12, PSEN1, PTEN, PTGDR2,
PTGS1, PTGS2, PTK2B, PTK7, PTPRO, PTPRS, RAB13, RAB17, RAB27A, RAB39B, RAB3A, RAB5A, RAC3, RACK1, RAP1GAP, RAP1GAP2, RAPGEF2, RASGRF1, RBM3, RELN, RET, RGS11, RGS12, RGS14, RGS6,
RGS7, RGS7BP, RGS8, RGS9, RGS9BP, RIC3, RIN3, RIT2, RNF6, ROBO3, ROBO4, ROR1, ROR2, RPH3A, RPL28, RPS6, RTN1, RTN2, RTN3, RTN4, RTN4R, RTN4RL2, RUFY3, SACS, SAMD14,
SARM1, SCGN, SCN10A, SCN11A, SCN2A, SCN8A, SCN9A, SEMA3A, SEMA6A, SEPTIN14, SEPTIN4, SETX, SHANK1, SHANK2, SHANK3, SHTN1, SKOR1, SLC12A2, SLC12A5, SLC17A6, SLC18A2, SLC1A1, SLC1A3, SLC30A3, SLC32A1,
SLC38A7, SLC4A10, SLC4A8, SLC5A7, SLC6A1, SLC6A2, SLC6A3, SLC6A4, SLC6A6, SLC8A1, SLC8A2, SLC8A3, SLC9A5, SLITRK2, SMN1, SMO, SNAP25, SNCA, SORBS2, SPAST, SPG11, SPTBN4, SRCIN1, SSNA1, SSTR1,
SSTR2, SSTR3, SSTR4, SSTR5, STAU1, STAU2, STMN1, STMN2, STMN3, STMN4, STMND1, STRN, STRN3, STRN4, STX1A, STX3, SV2A, SYAP1, SYP, SYT1, SYT11, SYT13, SYT2, SYT4, SYT5,
SYT7, SYT8, TAOK2, TENM1, TENM2, TENM3, TENM4, TGFB2, TH, THY1, TMEM108, TMEM185A, TMEM222, TMEM266, TMIGD1, TMIGD2, TPH1, TPH2, TRAK1, TRAK2, TRAPPC4, TRIM9, TSC22D4, TUBB3, UBB,
UHMK1, UNC13A, UNC80, USH1G, VAMP2, VAMP7, VIM, VIP, VSTM5, WFS1, ZFYVE27, ZPR1, ZWINT
